Organism: Homo sapiens
Source: Enrichr library DepMap CRISPR GeneDependency CellLines 2023
Set type: genes whose CRISPR knockout reduces the fitness of a cancer cell line
Resource: https://depmap.org/

Genes (458):
AARS2, ABRAXAS1, ACACA, ACTR5, ADAT3, ADSS2, AGAP2, AGR2, AHCYL1, ALG6, ANAPC13, ANKRD49, ANXA8L1, APC, AQP7, ARHGAP11A, ARID2, ARPC2, ARPP19, ASH2L, ATIC, ATP13A1, ATP2B1, ATP5PF, ATP6V0E1,
ATXN10, BAP1, BARD1, BCS1L, BET1, BOD1L1, BOLA3, BRAF, BRAP, C18ORF21, C1orf122, C1orf52, C2orf69, CAD, CAND1, CASC3, CCL5, CDC25A, CDC42SE1, CEP43, CHD8, CHKA, CIP2A, CITED4, CKS2,
CNOT7, CNOT9, COA5, COA6, COA7, COG4, COMTD1, COP1, COQ10B, COQ2, COX10, COX11, COX16, COX4I1, COX5B, COX6B1, COX6C, COXFA4, CPD, CROCC, CS, CTNNB1, CUL2, CWC25, CXXC1,
CYC1, DCP2, DCPS, DDA1, DDX1, DDX28, DHODH, DHX30, DHX35, DICER1, DLD, DLST, DNAJA1, DNAJB11, DOLK, DPH2, DPH6, DPM2, DPY30, DRAP1, DROSHA, DUSP4, DVL1, EARS2, EDC4,
EED, EFR3A, EIF3K, EIF3L, EIF5AL1, ELAVL1, ELOF1, EP300, ERAL1, EXOC2, EXOC8, FAF2, FAM25A, FARS2, FASN, FBLIM1, FCHO1, FDX1, FH, FLII, FLVCR1, FOXO3B, FPGS, FURIN, GAB4,
GADD45GIP1, GART, GATA6, GATAD2A, GATB, GATC, GCSH, GEN1, GET1, GET4, GGTLC1, GLMN, GLRX5, GLUL, GOLGA6B, GOLGA8R, GSK3B, GSTM3, H1-2, H2AC7, H2AC8, H2BC18, H3-4, H3C11, H4C5,
HARS2, HEATR3, HEATR5B, HEMK2, HJV, HNRNPA1, HNRNPA1L2, HNRNPF, HSD17B10, HUS1, HYCC2, IBA57, ID2, IER3IP1, IGF1R, IGLON5, IGSF3, IMMT, INHBE, INS, IRS2, ISCA1, JMJD6, KCNJ9, KEAP1,
KLF2, KLF5, KRTAP4-3, KRTAP5-1, LAMTOR4, LARS2, LCE3A, LCMT1, LENG1, LIAS, LIG1, LIG3, LIPT1, LIPT2, LRP5, LRP6, LRRC37B, LUC7L2, LYPD3, MAEA, MANF, MAP2K1, MAP3K2, MAPK1, MAPK6,
MARCHF5, MARK2, MBD2, MBTPS2, MDH2, MED10, MED13, MED19, MED24, MED7, METTL1, MGA, MOG, MPHOSPH8, MRPL11, MRPL12, MRPL14, MRPL15, MRPL16, MRPL17, MRPL19, MRPL23, MRPL24, MRPL28, MRPL46,
MRPL48, MRPL51, MRPL54, MRPL58, MRPL9, MRPS17, MRPS18B, MRPS25, MRPS26, MRPS27, MRPS28, MRPS30, MRPS35, MRPS6, MRPS7, MRPS9, MSL1, MT2A, MTA2, MTFMT, MTHFD1, MTO1, MYB, MYBL2, MYG1,
NAA30, NAA35, NAF1, NAMPT, NDUFA1, NDUFA2, NDUFAF3, NDUFAF7, NDUFB6, NDUFB8, NDUFS2, NDUFV1, NDUFV2, NFE2L3, NFYA, NIPBL, NPEPPS, NPM3, NRDC, NSMCE1, NSUN4, NXT1, OR1E2, OR4C46, OR4D9,
OR4K1, OR8I2, OSBPL9, OST4, OTUD5, PARL, PARS2, PC, PDCD6IP, PDE12, PDHB, PDSS1, PET117, PFAS, PHF12, PHF2, PIGC, PIK3R4, PLEKHN1, PMM2, PNISR, PNKP, POGZ, POLG, POLG2,
POLR1D, POLR1G, POLR2M, POM121, PPA2, PPCDC, PPCS, PPIAL4G, PPM1G, PPP6C, PRDM10, PRDX2, PRKRIP1, PRORP, PRPF39, PRRC2A, PSMG1, PTAR1, PTBP1, PTCD1, PTTG1, PYM1, PYURF, QRICH1, QRSL1,
RAB10, RAB11A, RAB18, RAB6A, RABIF, RAD51B, RALGAPB, RB1CC1, RBM18, RBM34, RBM47, RDH10, RFK, RHOA, RMI2, RMND5A, RNASEH2A, RNASEH2C, RNF115, RNF40, RPIA, RPRD1B, RPRD2, RSPH9, RTKN,
RTTN, S100A11, SAMD4B, SATB2, SCAF4, SCYL1, SDHA, SDHAF1, SDHAF2, SDHB, SFTA2, SHC1, SHE, SLC20A1, SLC25A22, SLC25A26, SLC25A28, SLC25A38, SLC25A51, SLC29A2, SLC2A1, SLC35A1, SLC38A2, SLC3A2, SLC6A9,
SLC7A1, SLC7A5, SMG8, SMS, SOWAHC, SOX4, SOX9, SP1, SPATA31A7, SPCS1, SREBF1, SREK1, SSBP1, STEEP1, STT3A, STUB1, STX4, STXBP3, SUZ12, TADA2B, TAF13, TAF1D, TAF5L, TAF6L, TAFAZZIN,
TBC1D20, TCF7L2, TEDC1, TEDC2, TEFM, THAP3, TIPRL, TKT, TMEM167A, TMEM41B, TMX2, TPRKB, TRAF7, TRIM8, TRMT10C, TSC2, TSEN34, TSFM, TTC14, TTC19, TTC7A, TUBB4B, TUBD1, TUBE1, TUFM,
TWNK, UAP1, UBA5, UBE2J2, UBR5, UCHL5, UFM1, UMPS, UQCR10, UQCR11, UQCRB, UQCRQ, USE1, UXS1, VCPIP1, VEZF1, VMA21, VOPP1, VPS16, VPS29, VTI1B, WAC, WARS2, WASF2, XRCC2,
YIPF5, ZBTB7A, ZFC3H1, ZNF143, ZNF273, ZNF593, ZNF638, ZNHIT1

Set: JVE-127
